Organism: Danio rerio
Source: Gene Ontology annotations
Aspect: biological process
Evidence codes: IEA electronic annotation; IMP mutant phenotype

Genes annotated directly (2):
- cep131 (centrosomal protein 131): involved in, IMP PMID:24550735
- ush2a (Usher syndrome 2A (autosomal recessive, mild)): acts upstream of or within, IMP PMID:30242501

Genes annotated directly: involved in, IEA (4):
adgrv1, pcdh15a, pcdh15b, ush1ga

Further genes annotated to more specific terms (66):
- opn1mw3 (opsin 1 (cone pigments), medium-wave-sensitive, 3)
- irx5a (iroquois homeobox 5a)
- opn1mw1 (opsin 1 (cone pigments), medium-wave-sensitive, 1)
- atp5if1a (ATP synthase inhibitory factor subunit 1a)
- cabp4 (calcium binding protein 4)
- cabp2a (calcium binding protein 2a)
- rom1a (retinal outer segment membrane protein 1a)
- opn7b (opsin 7, group member b)
- gpr179 (G protein-coupled receptor 179)
- vit (vitrin)
- valopb (vertebrate ancient long opsin b)
- crx (cone-rod homeobox)
- prph2la (peripherin 2-like a)
- pde6ha (phosphodiesterase 6H, cGMP-specific, cone, gamma, paralog a)
- grk7a (G protein-coupled receptor kinase 7a)
- opn4a (opsin 4a (melanopsin))
- impg1a (interphotoreceptor matrix proteoglycan 1a)
- crygn2 (crystallin, gamma N2)
- opn7a (opsin 7, group member a)
- guca1ab.2 (guanylate cyclase activator 1Ab.2)
- panx1b (pannexin 1b)
- cabp5a (calcium binding protein 5a)
- cabp1a (calcium binding protein 1a)
- arr3a (arrestin 3a, retinal (X-arrestin))
- eys (EGF-like photoreceptor maintenance factor)
- crygm2d1 (crystallin, gamma M2d1)
- opn4.1 (opsin 4.1)
- opn1mw4 (opsin 1 (cone pigments), medium-wave-sensitive, 4)
- cabp2b (calcium binding protein 2b)
- opn1sw2 (opsin 1 (cone pigments), short-wave-sensitive 2)
- rho (rhodopsin)
- impg2b (interphotoreceptor matrix proteoglycan 2b)
- tmtopsb (teleost multiple tissue opsin b)
- si:dkey-57a22.15 (si:dkey-57a22.15)
- gpatch11 (G-patch domain containing 11)
- opn4xa (opsin 4xa)
- crybb1l1 (crystallin, beta B1, like 1)
- arl6 (ARF like GTPase 6)
- slc17a6b (solute carrier family 17 member 6b)
- nphp3 (nephronophthisis 3)
- cryaa (crystallin, alpha A)
- opn4xb (opsin 4xb)
- gucy2f (guanylate cyclase 2F, retinal)
- si:ch73-167i17.6 (si:ch73-167i17.6)
- rrh (retinal pigment epithelium-derived rhodopsin homolog)
- rom1b (retinal outer segment membrane protein 1b)
- opn7d (opsin 7, group member d)
- bhlhe22 (basic helix-loop-helix family, member e22)
- lamc1 (laminin subunit gamma 1)
- per1b (period circadian clock 1b)
- opn1lw2 (opsin 1 (cone pigments), long-wave-sensitive, 2)
- opn1mw2 (opsin 1 (cone pigments), medium-wave-sensitive, 2)
- rhol (rhodopsin, like)
- grm6b (glutamate metabotropic receptor 6b)
- crygs1 (crystallin, gamma S1)
- opn1lw1 (opsin 1 (cone pigments), long-wave-sensitive, 1)
- crygn1 (crystallin, gamma N1)
- crygm2d21 (crystallin, gamma M2d21)
- sox2 (SRY-box transcription factor 2)
- crygm2d9 (crystallin, gamma M2d9)
- pcdh19 (protocadherin 19)
- gnat2 (G protein subunit alpha transducin 2)
- impg2a (interphotoreceptor matrix proteoglycan 2a)
- impg1b (interphotoreceptor matrix proteoglycan 1b)
- pcare1 (photoreceptor cilium actin regulator 1)
- crygm2e (crystallin, gamma M2e)

GO term: sensory perception of light stimulus
The series of events required for an organism to receive a sensory light stimulus, convert it to a molecular signal, and recognize and characterize the signal. This is a neurological process.
Identifier: GO:0050953
Parent terms: is a sensory perception
Child terms with annotated genes: visual perception (69); detection of light stimulus involved in sensory perception (9)
